Glaesserella parasuis: curated Gene Ontology annotations
Source: UniProt-GOA
Evidence codes: ISS sequence or structural similarity

cell outer membrane (cellular component, GO:0009279)
- ompA (Outer membrane protein P5): located in, ISS
